# Hypothyroidism

Organism: Homo sapiens
Source: Enrichr library DisGeNET
Set type: genes associated with a disease
Resource: https://www.disgenet.org

Genes (267):
ABCB11 ACHE ACP5 ACTB ADNP ADRB2 AKT1 ALAD ALMS1 ANGPTL3 ANGPTL4 ANXA1 ANXA2 ANXA5 APOA5 APOB APOC3 APOE APP AQP3 ARR3 ARSA ATP2A2 ATP4A ATP8B1
ATXN2 BACH2 BAD BCL2 BDNF BRAF BRD2 CALM1 CALM2 CALM3 CAMKMT CAPZB CASR CAV1 CDH13 CDON CETP CHD7 CHL1 CNBP CNKSR1 COL1A2 COL2A1 CTLA4 CXADR
CXADRP1 CYP19A1 CYP2B6 DACT2 DCAF17 DCT DCX DECR1 DIO2 DIO3 DNAJC3 DPYSL2 DUOX2 DUOXA2 EARS2 ELAVL4 ENTPD1 F7 FLT3LG FMR1 FOXE1 FOXI1 FOXP3 FSHR FUCA1
GATA1 GH1 GHRHR GIP GNAS GNB1 GNE GPR161 GPX1 GRK3 GSN HCG22 HCN2 HECTD4 HESX1 HLA-C HLA-DQB1 HLA-DRB1 HSD17B3 HSD3B1 HT IGF1 IGFBP1 IGFBP2 IGFBP3
IGHG3 IGSF1 IL10 IL17A IL4 INSR ISG20 IYD JAG1 KAT6B KCNE2 KCNJ10 KCNQ1 KRIT1 KRT17 KRT6A KSR1 L1CAM LDLR LEP LHX4 LINC01193 LIPC LIPE LPA
LRBA LRP1 LRPAP1 MAGI3 MAP1A MAP1B MARS1 MBL2 MCM8 MED12 MIR224 MPZL2 MSTN MT-ND3 MT1B MT3 MTHFR MTTP MYH6 MYH7 NAA25 NCAM1 NCOA1 NCOA2 NCOR1
NCOR2 NEFH NEFL NEFM NGF NKX2-1 NKX2-5 NOS2 NOS3 NPHS1 NR1D1 NR1H4 NR1I2 NR1I3 NRG1 NRGN OTOF PAEP PAM PAX8 PCNA PCSK1 PDE10A PDE3B PDE8B
PER1 PGAP3 PHKA1 PIEZO1 PIK3CA PITX2 PLOD1 PLOD2 PLOD3 PMEL PMM2 PNPLA3 POGZ POTEF POU1F1 PPARA PPARGC1A PPIG PRKAR1A PRL PROKR2 PROP1 PSMB9 PTCSC2 PTEN
PTH PTH1R PTPN11 PTPN22 PTRH2 RBP4 RELN RET ROBO1 RORA SALL1 SEMA3E SERPINA7 SH2B3 SHBG SHH SKAP1-AS2 SLC13A1 SLC16A2 SLC20A1 SLC26A4 SLC26A5 SLC2A1 SLC30A10 SLC34A1
SLC5A5 SLC9A1 SLCO1C1 SOD1 SOX3 SPATA13 SPG7 SQSTM1 SRD5A1 STAR STAT1 TANGO2 TBX1 TFAM TG THRA THRB TNF TNFRSF11B TOMM70 TPO TRAM1 TRB TRH TRHR
TRIM13 TSC1 TSC2 TSHB TSHR TTF1 TYRP1 UBR1 UCP2 UCP3 VAV3 VEGFA WDR11 WFS1 WG WNT3A XRCC4
